Organism: Mus musculus
Source: miEAA, miRTarBase mature

microRNAs (9):
mmu-miR-466d-3p mmu-miR-466n-3p mmu-miR-467g mmu-miR-467f mmu-miR-669m-3p mmu-miR-5098 mmu-miR-297b-3p mmu-miR-466e-3p mmu-miR-466a-3p

microRNA set: Serpinb10
